Disease: Megaconial Myopathies
Species: Homo sapiens
Database: DisGeNET, all sources
UMLS: C0162668
Class: Disease or Syndrome

Score 0.3 or more (9):
IL1A IL1B IL6 MT-TW TNF VDAC1 RRM2B CAMKMT FDX2

Score below 0.1, mostly text-mined (1):
CHKB
